Organism: Mus musculus
Source: Mouse Genome Informatics, Mammalian Phenotype annotations of single-gene genotypes

Genes whose perturbation gives this phenotype (5):
- Alpl (alkaline phosphatase, liver/bone/kidney): Alpl<tm1Jlm>/Alpl<tm1Jlm> PMID:22991301
- Bcl11b (B cell leukemia/lymphoma 11B): Bcl11b<tm1.2Leid>/Bcl11b<tm1.2Leid> PMID:19251658
- Cpne7 (copine VII): Cpne7<tm1Parkj>/Cpne7<tm1Parkj> PMID:38105557
- Irx1 (Iroquois homeobox 1): Irx1<tm1(KOMP)Vlcg>/Irx1<tm1(KOMP)Vlcg> PMID:28746823
- Notum (notum palmitoleoyl-protein carboxylesterase): Notum<Gt(OST172035)Lex>/Notum<Gt(OST172035)Lex> PMID:26926082

Further genes annotated to more specific terms (2):
- Ssu2 (ssu-2 homolog)
- Tnn (tenascin N)

Phenotype: abnormal odontoblast morphology
any structural anomaly of the skeletogenic cell on the outer surface of the dental pulp that secretes dentin matrix, is derived from the odontogenic papilla, and develops from a preodontoblast cell
Identifier: MP:0030453
Parent terms: is a abnormal dental pulp morphology; is a abnormal dentin development
Child terms with annotated genes: abnormal odontoblast number (1); abnormal odontoblast differentiation (1)
